Prpf4b
Mus musculus, miEAA, miRTarBase mature

microRNAs (2):
mmu-miR-362-5p, mmu-miR-425-5p
